GRN (Homo sapiens): relations recorded in curated interaction databases

GRN interacts with ABI2 (IntAct/BioGRID) [PMID 28514442, 33961781]; ADAMTSL1 (IntAct/BioGRID) [PMID 28514442, 33961781]; ADAMTSL4 (IntAct) [PMID 32814053]; AGRN (BioGRID) [PMID 29872149]; AGRP (IntAct/BioGRID) [PMID 28514442, 33961781]; AHCYL1 (BioGRID) [PMID 33961781]; AHCYL2 (IntAct/BioGRID) [PMID 26186194, 28514442]; AK3 (IntAct) [PMID 32814053]; ALG13 (BioGRID) [PMID 34133714]; ANAPC11 (IntAct) [PMID 32814053]; ANXA2 (IntAct) [PMID 26370502]; ARFGAP1 (IntAct/BioGRID) [PMID 25416956, 25910212]; ASB3 (IntAct) [PMID 32814053]; ASB9 (IntAct) [PMID 32814053]; ASCL4 (IntAct) [PMID 32814053]; ASIC4 (IntAct) [PMID 32814053]; ASIP (BioGRID) [PMID 33961781]; ATG16L1 (BioGRID) [PMID 30196744]; ATN1 (IntAct/BioGRID/HPRD) [PMID 16713569]; ATP1B3 (IntAct/BioGRID) [PMID 28514442]; ATP5IF1 (IntAct) [PMID 32814053]; ATXN7 (IntAct/BioGRID) [PMID 21078624]; BAG6 (IntAct) [PMID 32814053]; BAK1 (IntAct) [PMID 32814053]; BAP1 (BioGRID) [PMID 34591877, 35446349].
GRN interacts with BCL2L11 (IntAct) [PMID 17446270]; BECN1 (IntAct) [PMID 32814053]; BGLAP (BioGRID) [PMID 33961781]; BMF (IntAct) [PMID 32814053]; BMT2 (IntAct/BioGRID) [PMID 28514442, 33961781]; BPESC1 (IntAct) [PMID 32814053]; BRCA1 (BioGRID) [PMID 26831064]; BRK1 (IntAct) [PMID 32814053]; BTF3 (BioGRID) [PMID 33644029]; BTRC (IntAct) [PMID 32814053]; C17orf49 (IntAct) [PMID 32814053]; C1orf216 (IntAct) [PMID 32814053]; C22orf39 (IntAct/BioGRID) [PMID 32296183, 32814053]; C4orf17 (IntAct/BioGRID) [PMID 32296183]; C7orf50 (IntAct) [PMID 32814053]; CACNA1A (IntAct/BioGRID) [PMID 21078624]; CACNG5 (IntAct/BioGRID) [PMID 28514442, 33961781]; CAMK1G (IntAct) [PMID 32814053]; CANX (IntAct/BioGRID) [PMID 29568061]; CAPN15 (IntAct) [PMID 32814053]; CAPZA1 (IntAct) [PMID 26370502]; CAPZA2 (IntAct) [PMID 26370502]; CAPZB (IntAct) [PMID 26370502]; CARS1 (IntAct) [PMID 26370502]; CCDC33 (IntAct/BioGRID) [PMID 25416956, 25910212, 32296183].
GRN interacts with CCDC69 (BioGRID) [PMID 28514442, 33961781]; CCDC8 (BioGRID) [PMID 24711643]; CCNG1 (BioGRID) [PMID 21988832]; CCNT1 (BIND/BioGRID/HPRD) [PMID 12588988, 35831314]; CCP110 (IntAct) [PMID 35709258]; CD68 (IntAct/BioGRID) [PMID 26186194, 28514442, 33961781]; CDK2 (BioGRID) [PMID 21319273]; CDK9 (IntAct/BioGRID/HPRD) [PMID 12588988, 32814053, 35831314]; CELA2B (IntAct/BioGRID) [PMID 26186194, 28514442, 33961781]; CELA3B (BioGRID) [PMID 33961781]; CFTR (IntAct/BioGRID) [PMID 17110338, 26618866, 29924966, 31324722]; CHD1 (IntAct) [PMID 32814053]; CIAO2B (IntAct) [PMID 32814053]; CITED2 (IntAct) [PMID 32814053]; CLEC11A (IntAct) [PMID 32814053]; CLEC4M (IntAct/BioGRID) [PMID 26186194, 28514442, 33961781]; CLIP3 (IntAct) [PMID 32814053]; CLPP (IntAct/BioGRID) [PMID 32296183]; CLUAP1 (BioGRID) [PMID 29615496]; CNPY3 (IntAct) [PMID 32814053]; CNST (IntAct) [PMID 32814053]; COL6A3 (IntAct) [PMID 26370502]; COPS3 (IntAct) [PMID 32814053]; COX6B1 (BioGRID) [PMID 26186194, 33961781]; CRCT1 (IntAct/BioGRID) [PMID 32296183].
GRN interacts with CREB5 (IntAct) [PMID 32814053]; CRKL (IntAct/BioGRID) [PMID 18654987, 26370502]; CRY1 (BioGRID) [PMID 21988832]; CRY2 (IntAct) [PMID 32814053]; CSK (IntAct/BioGRID) [PMID 31980649]; CST6 (BioGRID) [PMID 33961781]; CSTA (IntAct) [PMID 32814053]; CTPS1 (IntAct) [PMID 26370502]; CTSB (BioGRID) [PMID 34709727]; CTSD (IntAct) [PMID 28493053]; CTSL (BioGRID) [PMID 34709727]; CTSO (IntAct/BioGRID) [PMID 26186194, 28514442, 33961781]; CTU1 (BioGRID) [PMID 33961781]; CUL3 (BioGRID) [PMID 35563538]; CUL7 (BioGRID) [PMID 24711643]; CXCL5 (IntAct/BioGRID) [PMID 32296183]; CXorf38 (IntAct) [PMID 32814053]; CYB5A (IntAct) [PMID 32814053]; CYSRT1 (IntAct/BioGRID) [PMID 32296183]; DBN1 (IntAct) [PMID 25839164]; DCAF8 (IntAct) [PMID 32814053]; DCP1A (BioGRID) [PMID 33961781]; DCP1B (IntAct/BioGRID) [PMID 26186194, 28514442, 33961781]; DEFA1 (IntAct/BioGRID) [PMID 28514442, 33961781]; DEFA1B (IntAct/BioGRID) [PMID 28514442, 33961781].
GRN interacts with DEFB110 (BioGRID) [PMID 33961781]; DLGAP2 (IntAct) [PMID 32814053]; DLK1 (IntAct/BioGRID/HPRD) [PMID 11846389, 32814053]; DLX2 (IntAct/BioGRID) [PMID 25416956]; DMRT3 (IntAct/BioGRID) [PMID 32296183]; DNAJC10 (IntAct/BioGRID) [PMID 26370502, 28514442, 33961781]; DNASE1L1 (IntAct) [PMID 32814053]; DNPEP (IntAct) [PMID 26370502]; DPYSL3 (IntAct) [PMID 26370502]; DPYSL4 (IntAct) [PMID 32814053]; DUT (IntAct) [PMID 26370502]; DVL3 (IntAct) [PMID 32814053]; ECM1 (IntAct/BioGRID) [PMID 32296183]; EDC3 (IntAct/BioGRID) [PMID 28514442, 33961781]; EED (IntAct/BioGRID) [PMID 24457600, 32814053]; EEF1A1 (IntAct) [PMID 26370502]; EGFL7 (IntAct/BioGRID) [PMID 26186194, 28514442, 33961781]; EGFR (BioGRID) [PMID 24797263]; EIF5B (IntAct) [PMID 32814053]; ELANE (HPRD) [PMID 12526812]; ELAPOR1 (IntAct) [PMID 32814053]; ELK1 (IntAct/BioGRID) [PMID 31980649]; EP300 (BioGRID) [PMID 33742100]; EPHA1 (IntAct/BioGRID) [PMID 35384245]; EPHA7 (BioGRID) [PMID 33961781].
GRN interacts with EPS8L1 (IntAct) [PMID 32814053]; EPS8L2 (IntAct) [PMID 32814053]; EZH2 (BioGRID) [PMID 36517590]; FABP7 (IntAct) [PMID 32814053]; FAF1 (IntAct) [PMID 32814053]; FAM111B (IntAct) [PMID 32814053]; FAM131C (IntAct/BioGRID/HPRD) [PMID 16189514, 32814053]; FAM43A (BioGRID) [PMID 33961781]; FAM74A4 (IntAct) [PMID 32814053]; FAM74A6 (IntAct) [PMID 32814053]; FAM76B (IntAct/BioGRID) [PMID 32296183, 32814053]; FAM98C (IntAct) [PMID 32814053]; FAM9A (IntAct) [PMID 32814053]; FANCL (IntAct/BioGRID) [PMID 25416956]; FARSB (IntAct) [PMID 26370502]; FASN (IntAct) [PMID 26370502]; FASTKD1 (IntAct) [PMID 32814053]; FBH1 (IntAct) [PMID 32814053]; FBLN5 (IntAct) [PMID 32814053]; FBXO2 (BioGRID) [PMID 33961781]; FBXO45 (BioGRID) [PMID 33961781]; FBXO6 (IntAct/BioGRID) [PMID 22268729, 26186194, 28514442, 32409323, 33961781]; FGF4 (BioGRID) [PMID 33961781]; FLNA (IntAct) [PMID 26370502]; FLYWCH2 (IntAct/BioGRID) [PMID 26186194, 28514442, 33961781].
GRN interacts with FOLR1 (BioGRID) [PMID 34185411]; FRAT1 (BioGRID) [PMID 21988832]; G3BP1 (IntAct) [PMID 34901782]; G6PD (IntAct) [PMID 26370502]; GART (IntAct) [PMID 26370502]; GATA1 (IntAct) [PMID 32814053]; GATA2 (IntAct) [PMID 32814053]; GBX1 (BioGRID) [PMID 33961781]; GFI1B (IntAct/BioGRID/HPRD) [PMID 16713569]; GFOD1 (IntAct) [PMID 32814053]; GLI4 (IntAct) [PMID 32814053]; GLRX3 (IntAct/BioGRID) [PMID 21516116, 25416956, 25910212, 29892012, 31515488]; GNB2 (IntAct/BioGRID) [PMID 26186194, 28514442]; GNE (IntAct/BioGRID) [PMID 32296183, 32814053]; GNRHR (BioGRID) [PMID 11068878]; GOLGA2P5 (IntAct) [PMID 32814053]; GPC1 (BioGRID) [PMID 27576135]; GPR141 (IntAct) [PMID 32814053]; GPSM3 (IntAct) [PMID 32814053]; GSR (IntAct) [PMID 26370502]; H2AP (IntAct) [PMID 32814053]; H3-5 (IntAct) [PMID 32814053]; H3C1 (IntAct) [PMID 32814053]; H3C10 (IntAct) [PMID 32814053]; H3C11 (IntAct) [PMID 32814053].
GRN interacts with H3C12 (IntAct) [PMID 32814053]; H3C2 (IntAct) [PMID 32814053]; H3C3 (IntAct) [PMID 32814053]; H3C4 (IntAct) [PMID 32814053]; H3C6 (IntAct) [PMID 32814053]; H3C7 (IntAct) [PMID 32814053]; H3C8 (IntAct) [PMID 32814053]; HECW2 (BioGRID) [PMID 24163370]; HEXIM1 (BioGRID) [PMID 29845934]; HHEX (IntAct) [PMID 32814053]; HK3 (BIND/HPRD) [PMID 11068878]; HOXA1 (IntAct/BioGRID/HPRD) [PMID 16189514, 21653829, 25416956, 25910212, 31515488, 32296183 and 1 more]; HOXC4 (IntAct) [PMID 32814053]; HRG (BioGRID) [PMID 33961781]; HSPA5 (IntAct) [PMID 26370502]; HSPA8 (IntAct) [PMID 26370502]; HSPA9 (IntAct) [PMID 26370502]; HSPG2 (IntAct/HPRD) [PMID 12900424]; IGF2BP3 (BioGRID) [PMID 35031058]; IGFBP4 (IntAct) [PMID 32814053]; IGFL1 (BioGRID) [PMID 33961781]; IGFL3 (BioGRID) [PMID 33961781]; IKBKG (BioGRID) [PMID 31585000]; IL16 (IntAct) [PMID 32814053]; INAVA (IntAct/BioGRID) [PMID 28514442].
GRN interacts with ING4 (IntAct) [PMID 32814053]; INTS9 (BioGRID) [PMID 33961781]; IQCF2 (IntAct) [PMID 32814053]; IRAG1 (IntAct) [PMID 32814053]; ISCA2 (IntAct) [PMID 32814053]; KEAP1 (IntAct) [PMID 32814053]; KHSRP (IntAct) [PMID 26370502]; KIF1A (IntAct) [PMID 32814053]; KLF15 (IntAct) [PMID 32814053]; KLF3 (IntAct/BioGRID) [PMID 32814053, 35140242]; KLHL20 (IntAct) [PMID 32814053]; KLK3 (BioGRID) [PMID 33961781]; KRT18 (IntAct/BioGRID) [PMID 21988832]; KRT31 (BioGRID) [PMID 34133714]; KRT34 (IntAct/BioGRID) [PMID 32296183]; KRTAP1-1 (IntAct/BioGRID) [PMID 32296183]; KRTAP1-5 (IntAct/BioGRID) [PMID 32296183]; KRTAP10-7 (IntAct/BioGRID) [PMID 25416956]; KRTAP10-8 (IntAct/BioGRID) [PMID 32296183]; KRTAP11-1 (IntAct/BioGRID) [PMID 32296183]; KRTAP12-1 (IntAct/BioGRID) [PMID 32296183]; KRTAP13-2 (IntAct/BioGRID) [PMID 32296183]; KRTAP13-3 (IntAct) [PMID 32814053]; KRTAP15-1 (IntAct/BioGRID) [PMID 32296183]; KRTAP19-7 (IntAct) [PMID 32814053].
GRN interacts with KRTAP26-1 (IntAct/BioGRID) [PMID 25416956, 25910212, 31515488]; KRTAP5-9 (IntAct/BioGRID) [PMID 32296183]; KRTAP6-1 (IntAct/BioGRID) [PMID 32296183]; KRTAP6-2 (IntAct/BioGRID) [PMID 32296183]; KRTAP8-1 (IntAct) [PMID 32814053]; LARP7 (BioGRID) [PMID 29845934]; LASP1 (IntAct) [PMID 32814053]; LCA5L (IntAct) [PMID 32814053]; LCE1A (IntAct/BioGRID) [PMID 32296183]; LCE1B (IntAct) [PMID 32814053]; LCE1D (IntAct/BioGRID) [PMID 32296183]; LCE1E (IntAct/BioGRID) [PMID 32296183]; LCE2A (IntAct) [PMID 32814053]; LCE2B (IntAct/BioGRID) [PMID 32296183]; LCE2D (IntAct/BioGRID) [PMID 32296183]; LCE3C (IntAct/BioGRID) [PMID 32296183]; LCE3E (IntAct/BioGRID) [PMID 32296183]; LCE4A (IntAct/BioGRID) [PMID 32296183]; LCOR (IntAct/BioGRID) [PMID 27705803]; LDLRAD1 (BioGRID) [PMID 33961781]; LGALS1 (BioGRID) [PMID 33961781]; LHX6 (IntAct) [PMID 32814053]; LHX8 (IntAct) [PMID 32814053]; LOXL4 (IntAct) [PMID 32814053]; LPIN1 (IntAct) [PMID 32814053].
GRN interacts with LRRK2 (IntAct) [PMID 31046837]; LVRN (IntAct) [PMID 32814053]; MALT1 (IntAct) [PMID 32814053]; MAP1LC3B (IntAct) [PMID 32814053]; MAP3K5 (IntAct) [PMID 32814053]; MAPK1 (BioGRID) [PMID 33961781]; MAPK3 (BioGRID) [PMID 33961781]; MAX (IntAct) [PMID 32814053]; MBD1 (IntAct/BioGRID) [PMID 21653829]; MBD4 (IntAct) [PMID 32814053]; MCM3 (IntAct) [PMID 26370502]; MEOX2 (BioGRID) [PMID 32296183]; MFAP5 (BioGRID) [PMID 33961781]; MIIP (BioGRID) [PMID 33961781]; MNDA (IntAct) [PMID 32814053]; MOGAT3 (IntAct) [PMID 32814053]; MRPS17 (IntAct) [PMID 32814053]; MSH5 (IntAct) [PMID 32814053]; MSRB3 (IntAct) [PMID 32814053]; MSX2 (BioGRID) [PMID 35356984]; MYC (BioGRID) [PMID 35013218]; MYCN (BioGRID) [PMID 35013218]; MYL11 (IntAct) [PMID 32814053]; MYNN (IntAct) [PMID 32814053]; NAB2 (IntAct/BioGRID) [PMID 28514442, 33961781].
GRN interacts with NACAD (IntAct) [PMID 32814053]; NAPSA (IntAct/BioGRID) [PMID 26186194, 28514442, 33961781]; NDN (IntAct) [PMID 32814053]; NDUFAF4 (IntAct) [PMID 32814053]; NEDD8 (BioGRID) [PMID 34642328]; NF2 (BioGRID) [PMID 26549023]; NFX1 (IntAct) [PMID 32814053]; NGEF (IntAct) [PMID 32814053]; NIN (BioGRID) [PMID 28718761]; NLK (IntAct/BioGRID) [PMID 25416956, 25910212, 31515488]; NOTCH2 (BioGRID) [PMID 33961781]; NPM1 (BioGRID) [PMID 23402259]; NR1D2 (IntAct) [PMID 32814053]; NTRK1 (BioGRID) [PMID 25921289]; NUFIP2 (IntAct/BioGRID) [PMID 21653829, 32296183, 32814053]; NXF1 (BioGRID) [PMID 22658674]; OAS1 (IntAct) [PMID 26370502]; OIP5 (IntAct) [PMID 32814053]; OPA1 (IntAct) [PMID 26370502]; OTUB1 (IntAct) [PMID 32814053]; OTUD5 (IntAct/BioGRID) [PMID 26186194, 28514442, 33961781]; OTX1 (IntAct/BioGRID) [PMID 25416956, 25910212, 31515488, 32296183]; P2RY6 (IntAct) [PMID 32814053]; P4HB (IntAct/BioGRID) [PMID 26370502, 32296183]; PABIR2 (BioGRID) [PMID 33961781].
GRN interacts with PALLD (IntAct) [PMID 26370502]; PALM (IntAct) [PMID 32814053]; PARP11 (IntAct) [PMID 32814053]; PCBP1 (IntAct) [PMID 26370502]; PCGF5 (IntAct) [PMID 32814053]; PCM1 (BioGRID) [PMID 34133714]; PDCD6 (BioGRID) [PMID 33961781]; PDIA3 (IntAct) [PMID 26370502]; PDIA4 (IntAct) [PMID 26370502]; PDIA6 (IntAct) [PMID 26370502]; PDLIM7 (BioGRID) [PMID 33961781]; PEF1 (BioGRID) [PMID 33961781]; PER1 (IntAct) [PMID 32814053]; PERP (IntAct) [PMID 32814053]; PFN2 (IntAct) [PMID 26370502]; PGLYRP3 (IntAct) [PMID 32814053]; PGR (IntAct) [PMID 33846359]; PHF7 (IntAct) [PMID 32814053]; PHLPP2 (IntAct/BioGRID) [PMID 28330616]; PIAS1 (IntAct) [PMID 32814053]; PIH1D1 (BioGRID) [PMID 28515276]; PIK3R2 (IntAct/BioGRID) [PMID 21988832]; PKM (IntAct) [PMID 26370502]; PKMYT1 (BioGRID) [PMID 33961781]; PKP2 (IntAct/BioGRID) [PMID 26186194, 28514442, 33961781].
GRN interacts with PLA2G10 (IntAct/BioGRID) [PMID 28514442, 33961781]; PLA2G12A (IntAct) [PMID 32814053]; PLEKHG4 (IntAct) [PMID 32814053]; PLEKHG7 (IntAct) [PMID 32814053]; PLLP (IntAct/BioGRID) [PMID 32296183]; PLPPR1 (IntAct) [PMID 32814053]; PML (IntAct) [PMID 26370502]; POLR3F (IntAct) [PMID 32814053]; POLRMT (BioGRID) [PMID 33961781]; POT1 (IntAct/BioGRID) [PMID 21988832]; POU4F2 (IntAct/BioGRID) [PMID 32296183]; PPP2CA (BioGRID) [PMID 26186194]; PRDX1 (IntAct) [PMID 26370502]; PRDX4 (IntAct) [PMID 26370502]; PRKAA2 (IntAct) [PMID 32814053]; PRKAB2 (IntAct/BioGRID) [PMID 21988832, 32814053]; PRKN (BioGRID) [PMID 35509820]; PRPS2 (IntAct) [PMID 32814053]; PSAP (IntAct/BioGRID) [PMID 26370502, 33961781]; PSMB10 (IntAct) [PMID 32814053]; PSMB8 (IntAct) [PMID 32814053]; PSMC6 (BioGRID) [PMID 33961781]; PTPMT1 (IntAct/BioGRID) [PMID 32296183]; PUM1 (IntAct) [PMID 32814053]; QARS1 (IntAct) [PMID 32814053].
GRN interacts with RAC1 (BioGRID) [PMID 21988832]; RAF1 (BioGRID) [PMID 36244648]; RAPGEF6 (IntAct/BioGRID) [PMID 28514442]; RARA (BioGRID) [PMID 23402259]; RBM14 (IntAct) [PMID 32814053]; RCHY1 (IntAct) [PMID 32814053]; RET (BioGRID) [PMID 34133714]; RHPN1 (IntAct) [PMID 32814053]; RNF112 (IntAct) [PMID 32814053]; RNF123 (BioGRID) [PMID 29676528]; RNF138 (IntAct) [PMID 32814053]; RNF14 (IntAct) [PMID 32814053]; RNF208 (IntAct) [PMID 32814053]; RNF4 (BioGRID) [PMID 29180619]; RPS15A (IntAct) [PMID 32814053]; RPS6KA1 (IntAct/BioGRID) [PMID 23455922]; RUSC1-AS1 (IntAct) [PMID 32814053]; RYBP (IntAct) [PMID 32814053]; SAV1 (IntAct/BioGRID) [PMID 26186194, 28514442, 33961781]; SCAMP4 (IntAct) [PMID 32814053]; SDC2 (IntAct) [PMID 32814053]; SEM1 (IntAct) [PMID 32814053]; SEMA4G (IntAct) [PMID 32814053]; SEPTIN6 (IntAct) [PMID 32814053]; SERINC3 (IntAct) [PMID 32814053].
GRN interacts with SERPING1 (IntAct/BioGRID) [PMID 28514442]; SGTA (IntAct/BioGRID) [PMID 25416956, 25910212, 31515488]; SHANK3 (IntAct/BioGRID) [PMID 21653829]; SHC1 (IntAct/BioGRID) [PMID 31980649]; SHFL (IntAct) [PMID 32814053]; SHOX2 (IntAct) [PMID 32814053]; SIRT3 (IntAct/BioGRID) [PMID 19343720, 32814053]; SKIC8 (IntAct) [PMID 32814053]; SLC13A1 (BioGRID) [PMID 18407958]; SLC39A7 (BioGRID) [PMID 33961781]; SLPI (BioGRID/HPRD) [PMID 12526812]; SLURP1 (BioGRID) [PMID 33961781]; SLX9 (BioGRID) [PMID 26186194, 33961781]; SMAD9 (BIND/IntAct/BioGRID/HPRD) [PMID 15231748, 32814053]; SMARCB1 (IntAct) [PMID 30108113]; SMCP (IntAct/BioGRID) [PMID 32296183]; SMURF1 (IntAct) [PMID 32814053]; SNRNP40 (IntAct) [PMID 32814053]; SNRNP48 (BioGRID) [PMID 34133714]; SORT1 (IntAct/DIP) [PMID 23236149, 24070898]; SOX14 (IntAct) [PMID 32814053]; SPACA4 (IntAct/BioGRID) [PMID 26186194, 28514442, 33961781]; SPATA8 (IntAct) [PMID 32814053]; SPINK2 (IntAct) [PMID 32814053]; SPMIP4 (IntAct) [PMID 32814053].
GRN interacts with SPRED1 (IntAct) [PMID 32814053]; SPRED2 (IntAct) [PMID 32814053]; SPRY2 (IntAct/BioGRID) [PMID 25910212]; SPRY4 (IntAct) [PMID 32814053]; SPSB3 (IntAct) [PMID 32814053]; STAT1 (IntAct) [PMID 26370502]; STK38L (IntAct) [PMID 30108113]; STN1 (IntAct/BioGRID) [PMID 26186194, 28514442]; STUB1 (IntAct) [PMID 32814053]; SUMF2 (IntAct) [PMID 32814053]; SYT16 (IntAct) [PMID 32814053]; TAFA3 (IntAct/BioGRID) [PMID 28514442, 33961781]; TASOR2 (IntAct) [PMID 32814053]; TAT (IntAct/BioGRID) [PMID 12588988, 32814053]; TAX1BP1 (IntAct) [PMID 32814053]; TBPL1 (IntAct) [PMID 32814053]; TCEAL8 (IntAct) [PMID 32814053]; TCP10L (IntAct) [PMID 32814053]; TDG (IntAct) [PMID 32814053]; TEAD1 (IntAct) [PMID 32814053]; TET2 (BioGRID) [PMID 29735542]; TEX19 (IntAct) [PMID 32814053]; TGM2 (BioGRID) [PMID 21988832]; TGOLN2 (BioGRID) [PMID 35696571]; TIMM17B (IntAct) [PMID 32814053].
GRN interacts with TLE1 (IntAct) [PMID 32814053]; TLE3 (BioGRID) [PMID 26186194, 33961781]; TLE5 (IntAct/BioGRID) [PMID 32296183]; TMEM61 (IntAct) [PMID 32814053]; TMUB2 (IntAct) [PMID 32814053]; TNFAIP3 (BioGRID) [PMID 31585000]; TNFRSF1A (IntAct) [PMID 24070898]; TNFRSF1B (IntAct) [PMID 24070898]; TOP3B (BioGRID/HPRD) [PMID 11549288]; TP53TG5 (IntAct) [PMID 32814053]; TPT1 (IntAct) [PMID 27607350]; TRIB3 (BioGRID) [PMID 18276110]; TRIM33 (BioGRID) [PMID 36261009]; TRIM35 (IntAct) [PMID 32814053]; TRIM37 (BioGRID) [PMID 32908313]; TRIM67 (BioGRID) [PMID 36215168]; TRMT61B (IntAct) [PMID 32814053]; TRNT1 (IntAct) [PMID 32814053]; TSC22D4 (IntAct) [PMID 32814053]; TSPAN4 (IntAct/BioGRID) [PMID 32296183]; TTC1 (IntAct) [PMID 32814053]; TTC23 (IntAct) [PMID 32814053]; TUBB (IntAct) [PMID 26370502]; TUT7 (IntAct) [PMID 32814053]; TXN (IntAct) [PMID 26370502].
GRN interacts with UNG (BioGRID) [PMID 35831314]; UTP23 (IntAct/BioGRID) [PMID 32296183]; VASN (IntAct/BioGRID) [PMID 32296183]; VCP (BioGRID) [PMID 35562734]; VDAC2 (IntAct) [PMID 32814053]; VHL (BioGRID) [PMID 21942715]; VIM (IntAct) [PMID 26370502]; VPS37A (IntAct) [PMID 32814053]; VSX2 (IntAct) [PMID 32814053]; WDCP (BioGRID) [PMID 33961781]; WFDC2 (IntAct/BioGRID) [PMID 28514442]; WWOX (IntAct) [PMID 32814053]; XIAP (BioGRID) [PMID 30778852]; YAF2 (IntAct) [PMID 32814053]; YIF1A (IntAct) [PMID 32814053]; YY1 (IntAct/BioGRID) [PMID 21988832, 32814053]; ZBTB24 (IntAct) [PMID 32814053]; ZC3HC1 (IntAct/BioGRID) [PMID 26186194, 28514442, 33961781]; ZFHX2 (IntAct) [PMID 32814053]; ZFP41 (IntAct/BioGRID) [PMID 26186194, 28514442, 33961781]; ZFP64 (IntAct) [PMID 32814053]; ZKSCAN8 (IntAct) [PMID 32814053]; ZNF124 (IntAct) [PMID 32814053]; ZNF138 (IntAct) [PMID 32814053]; ZNF180 (IntAct) [PMID 32814053].
GRN interacts with ZNF239 (IntAct) [PMID 32814053]; ZNF296 (IntAct) [PMID 32814053]; ZNF366 (IntAct) [PMID 32814053]; ZNF408 (IntAct/BioGRID) [PMID 28514442, 33961781]; ZNF444 (IntAct) [PMID 32814053]; ZNF488 (IntAct) [PMID 32814053]; ZNF497 (IntAct) [PMID 32814053]; ZNF512B (BioGRID) [PMID 33961781]; ZNF517 (IntAct/BioGRID) [PMID 28514442, 33961781]; ZNF524 (IntAct) [PMID 32814053]; ZNF57 (IntAct) [PMID 32814053]; ZNF572 (IntAct) [PMID 32814053]; ZNF625 (IntAct) [PMID 32814053]; ZNF641 (IntAct) [PMID 32814053]; ZNF670 (IntAct) [PMID 32814053]; ZNF696 (IntAct) [PMID 32814053]; ZNF697 (IntAct) [PMID 32814053]; ZNF774 (IntAct) [PMID 32814053]; ZNF791 (IntAct) [PMID 32814053]; ZRANB1 (BioGRID) [PMID 35944360]; ZSCAN21 (BioGRID) [PMID 33961781]; ZSCAN26 (IntAct) [PMID 32814053]; ZSCAN9 (IntAct) [PMID 32814053].
GRN is in a complex with CCNT1 (CORUM) [PMID 12588988]; CDK9 (CORUM) [PMID 12588988].